Organism: Rattus norvegicus
Source: Gene Ontology annotations
Aspect: cellular component
Evidence codes: IBA biological aspect of ancestor; IEA electronic annotation; ISO sequence orthology; ISS sequence or structural similarity

Genes annotated directly (6):
- Abraxas2: part of, IEA; ISO
- Shmt2 (serine hydroxymethyltransferase 2): part of, ISO
- Brcc3dc (BRCA1/BRCA2-containing complex, subunit 3, domain containing): part of, IEA; IBA
- Babam1: part of, IEA; ISS; IBA; ISO
- Brcc3 (BRCA1/BRCA2-containing complex subunit 3): part of, IEA; ISS; IBA; ISO
- Babam2: part of, IEA; ISS; ISO

GO term: BRISC complex
A protein complex that contains the FAM175B/ABRO1, BRCC3/BRCC36, BRE/BRCC45 and MERIT40/NBA1 proteins, and specifically cleaves K63-linked polyubiquitin chains.
Identifier: GO:0070552
Parent terms: is a nuclear protein-containing complex
